Organism: Danio rerio
Source: Alliance of Genome Resources disease annotations
Evidence codes: IEA electronic annotation

Associated genes (1):
- scn1lab (sodium channel, voltage-gated, type I like, alpha b): implicated via orthology, IEA based on SCN2A (Hsa)

Disease: episodic ataxia type 9
An episodic ataxia that is characterized by onset of ataxic episodes in the first years of life that has material basis in heterozygous mutation in the SCN2A gene on chromosome 2q23.
Identifier: DOID:0060965
Synonyms: EA9
Parent terms: is a autosomal dominant disease; is a episodic ataxia
